Organism: Homo sapiens
Source: Enrichr library Rummagene signatures
Set type: gene sets mined from supplementary tables of open-access papers
Resource: https://rummagene.com/

Labelled up (55):
AASS ADAMTS5 AKR1C1 AKR1C2 AKR1C3 AKR1C4 ANXA1 ARHGAP15 B3GALNT1 B3GNT5 CASP1 CASP4 CASP5 CCSER1 CD109 CPM CPVL ETV1 FAM221A FBXO25 GCA GNG11 GTSF1 HDAC9 HTR2B
IFI44 IFIT2 KYNU MAGEH1 METTL5 MNDA MS4A2 N4BP2L1 NIPSNAP3A NIPSNAP3B PBDC1 PCDH9 PDE4B PTPRO PYHIN1 RHBDD1 RSPO3 SAMD9L SEMA3C SNX7 TFPI TLR4 TSLP TSPAN6 VGLL3
VNN1 WDR17 ZDHHC21 ZFP2 ZNF429

Gene set: PMC10204300-12967 2023 4173 MOESM1 ESM.xlsx-m6A Regulator Regulated genes-METTL5 Up Genes
Study: PMC10204300
